# GPNCA (GSK3B divergent transcript)

Organism: Homo sapiens
Source: LncTarD

Positively regulated targets (1):
- GSK3B (glycogen synthase kinase 3 beta): Liver cancer, cell proliferation(+);cell growth(+); Renal cancer, cell proliferation(+);cell growth(+); PMID 32029792
